# Lymphoma

Organism: Homo sapiens
Source: Harmonizome dataset DISEASES Experimental Gene-Disease Association Evidence Scores 2025
Set type: disease
Association: gene-disease associations by integrating evidence from experimental studies
Measurement: genetic association by data aggregation from genome-wide association and other genetic association studies

A malignant (clonal) proliferation of B- lymphocytes or T- lymphocytes which involves the lymph nodes, bone marrow and/or extranodal sites. This category includes Non-Hodgkin lymphomas and Hodgkin lymphomas.. A cancer that affects lymphocytes that reside in the lymphatic system and in blood-forming organs.|A general term for various neoplastic diseases of the lymphoid tissue.|Any of a group of malignant tumors of lymphoid tissue that differ from HODGKIN DISEASE, being more heterogeneous with respect to malignant cell lineage, clinical course, prognosis, and therapy. The only common feature among these tumors is the absence of giant REED-STERNBERG CELLS, a characteristic of Hodgkin's disease. (Experimental Factor Ontology, EFO_0000574)

Genes (445):
GRAMD1B, HLA-DRB5, BTNL2, HLA-DRA, TSBP1, ACOXL, BCL2L11, IRF8, EXOC2, IRF4, DUSP22, SP140L, SP110, SP140, COX4I1, HLA-DRB1, HLA-DQA1, HLA-DQB2, HLA-DQA2, ACTA2, FAS, STAMBPL1, ZNF280D, MNS1, TEX9,
EMC8, BAK1, ITPR3, PHLPP1, BCL2, KDSR, GATA3, TAF3, BUB1, CFLAR, LPP, CASP10, CASP8, IL13, CCNI2, SEPTIN8, RAD50, IL4, KIF3A, CD81, ASCL2, TSPAN32, C11orf21, MYB, NDUFB3,
AHI1, OPRM1, IPCEF1, HADH, LEF1, RPL11, E2F2, ID3, LRRC34, LRRC31, LRRIQ4, ACTRT3, MYNN, SLC6A18, CLPTM1L, TERT, SLC6A19, POU2AF1, BTG4, CALM3, DACT3, PTGIR, STRN4, FKRP, GNG8,
PRKD2, FLACC1, MEGF11, RAB11A, ENTHD1, STAB1, RAB11FIP3, PHF7, NME4, TNNC1, PBRM1, NISCH, PGAP6, NT5DC2, CACNA1I, AXIN1, MRPL28, RPS19BP1, SEMA3G, DECR2, HLA-C, HLA-B, CIC, POU2F2, DEDD2,
ERF, TMEM145, ZNF526, PAFAH1B3, PRR19, GSK3A, CPLANE1, NIPBL, ILRUN, SPDEF, POT1, GPR37, DLK1, REL, PAPOLG, PRG2, SLC43A1, SMTNL1, SLC43A3, RTN4RL2, UBE2L6, P2RX3, TIMM10, PRG3, MEX3D,
ONECUT3, MBD3, TCF3, UQCR11, KIAA1210, PGRMC1, ARSJ, CAMK2D, SCAF1, C12orf71, TNIP2, MREG, CPT1C, PRR12, TCEANC2, ADM5, ADD1, ISLR, MRPL37, RRAS, FCGRT, BCL2L12, SH3BP2, RCN3, ISLR2,
TMEM169, PRRG2, STRA6, CCDC33, PECR, FAM193A, ESYT3, FLNC, CDCP2, OPN1SW, CALU, CCDC136, NOSIP, MED21, TMEM59, ATP6V1F, CYB5R5, GOLGA6A, IRF3, INTS13, KCP, RPS11, SSBP3, XRCC5, FGFR1OP2,
MRAS, CEP70, PRMT1, TM7SF3, BANK1, RHOU, FXYD3, FXYD5, FXYD7, GRAMD1A, AOPEP, SCN1B, FAM187B, HPN, FXYD1, LGI4, KRTAP2-3, C10orf53, KRTAP2-2, ERCC6, KRTAP2-1, KRTAP1-3, MYOD1, KRTAP1-1, KRTAP1-4,
KRTAP3-2, CHAT, KRTAP3-3, KRTAP3-1, KRT39, KRT23, SERGEF, KCNC1, KRT40, KRT12, KRT20, SLC18A3, SHANK2, OTOG, KRTAP1-5, TEX55, SERPINF2, DYRK1B, WDR81, PSMC4, RILP, SERPINF1, IGSF11, LEUTX, B4GALT4,
SMYD4, PRPF8, KIF16B, TLCD2, FBL, RPA1, UPK1B, ATP13A5, ATP13A4, PLAAT1, BTBD16, TACC2, NSMCE4A, MAGEC3, CYB561, MAGEC2, KCNH6, MAGEC1, ACE, TANC2, DCAF7, CC2D1A, DCUN1D3, ERI2, RFX1,
ZNF440, ZSWIM4, ZNF441, THUMPD1, REXO5, DCAF15, PODNL1, ACSM1, ZNF823, ACSM3, ZNF491, NANOS3, ARHGEF28, SLC1A5, HBS1L, GLRX5, SYNE3, TESC, RNFT2, FBXW8, HRK, KALRN, LTA, ATP6V1G2, DDX39B,
MICB, NFKBIL1, TNF, MCCD1, BUB1B, EIF2AK4, BMF, SRP14, VMP1, PRXL2B, SLC12A5, PANK4, TNFRSF14, TTC34, MMEL1, NCOA5, CD40, MMP9, HES5, SERPINB6, RIPK1, SERPINB9, DDX6, CXCR5, NQO2,
BCL9L, UPK2, MGAT5, PACSIN1, CLEC16A, RXRB, HLA-DPA1, COL11A2, SLC39A7, PUS10, HLA-DOA, HLA-DPB1, PBX2, OR5B17, OR1S1, GPSM3, NOTCH4, OR10Q1, OR1S2, OR10W1, OR9Q2, ORC2, MIEN1, GRB7, PGAP3,
TCAP, IKZF3, PNMT, ERBB2, ARFRP1, SLC2A4RG, ZBTB46, LIME1, RTEL1, TPD52L2, CLTC, TNFRSF6B, PTRH2, ZGPAT, ABHD16B, CHAMP1, CFAP97D2, UPF3A, CDC16, SSR1, RREB1, EOMES, OAS1, RPH3A, OAS3,
OAS2, RBM17, IL15RA, IL2RA, PFKFB3, GALNT17, AUTS2, RNFT1, TUBD1, RPS6KB1, BCL6, FARP2, HDLBP, SEPTIN2, C6orf15, PSORS1C1, CCHCR1, POU5F1, TCF19, PSORS1C2, MUC22, CHKB, NCAPH2, TYMP, MAPK8IP2,
ADM2, LMF2, SBF1, KLHDC7B, MIOX, ARSA, CPT1B, SYCE3, PPP6R2, CCDC171, LEMD2, MLN, IP6K3, UQCC2, FLI1, ETS1, DRD2, ZW10, TMPRSS5, CLEC2D, KLRB1, TAP2, TAP1, HLA-DOB, PSMB8,
PSMB9, KIF11, HHEX, EXOC6, THEMIS, PTPRK, DMRTA1, PDGFD, CXXC1, MBD1, SKA1, CFAP53, IRF2, PMAIP1, ODF1, KLF10, ITSN2, NCOA1, RGS13, RGS1, RGS21, DAPK3, PIAS4, CREB3L3, MAP2K2,
ZBTB7A, EEF2, PRKD3, QPCT, NPIPB13, GDPD3, PPP4C, BOLA2B, SULT1A3, ALDOA, MAPK3, TBX6, YPEL3, CORO1A, SLX1A, FLVCR2, TTLL5, BATF, ERG28, JDP2
